GO term: positive regulation of GTPase activity
Species: Saccharomyces cerevisiae S288C
Database: Gene Ontology annotations
Description: Any process that activates or increases the activity of a GTPase.
Identifier: GO:0043547
Synonyms: up regulation of GTPase activity; up-regulation of GTPase activity; upregulation of GTPase activity
Parent terms: is a regulation of GTPase activity; is a positive regulation of hydrolase activity
Child terms with annotated genes: activation of GTPase activity (2)
Aspect: biological process
Evidence codes: IDA direct assay

Genes annotated directly (1):
- RGD3 (Rgd3p): involved in, IDA PMID:32941095

Further genes annotated to more specific terms (2):
GYP6, MDR1
